posterior fossa group A ependymoma
Homo sapiens, Rat Genome Database disease ontology annotations

A posterior fossa ependymoma that arises in the posterior fossa with characteristic DNA methylation patterns, including CpG island hypermethylation, global DNA hypomethylation, reduction of nuclear H3 p.K28me3 (K27me3) expression, and EZHIP overexpression.

Identifier: DOID:0081254
Synonyms: posterior fossa group A (PFA) ependymoma
Parent terms: is a posterior fossa ependymoma
Evidence codes: IAGP association of genotype and phenotype

Genes annotated directly (5):
- ASXL1 (ASXL transcriptional regulator 1): IAGP from ClinVar PMID:27993330
- EZHIP (EZH inhibitory protein): IAGP from ClinVar PMID:27993330
- BCOR (BCL6 corepressor): IAGP from ClinVar PMID:23592488
- SMC1A (structural maintenance of chromosomes 1A): IAGP from ClinVar PMID:17273969
- U2AF1 (U2 small nuclear RNA auxiliary factor 1): IAGP from ClinVar PMID:27993330
